MPO Gene-Phenotype Associations
Organism: Mus musculus (genes given as human orthologs)
Source: Harmonizome
observed phenotypes of transgenic mice collected from mouse phenotyping studies

SLC13A1, SLC26A1 (increased urine sulfate level; an increase in amount of sulfates in the urine (Mammalian Phenotype Ontology, MP_0009472))
ATP7A (abnormal intestine copper level; an anomaly in the amount of copper present in the intestine (Mammalian Phenotype Ontology, MP_0010246))
BACH2 (increased ly6c high monocyte number; increase in the number of monocytes that express high levels of Ly6C and low MHC class II that represent a subset of circulating inflammatory monocytes that are recruited to infected or inflamed tissues (Mammalian Phenotype Ontology, MP_0013022))
ELOVL1, GALC, NPC1, SGMS2, SPTLC2 (abnormal sphingomyelin level; deviation in the expected amount of any of a group of phospholipids that are found especially in, but not restricted to, nerve tissue and yield sphingosine, choline, a fatty acid, and phosphoric acid upon hydrolysis (Mammalian Phenotype Ontology, MP_0009823))
ATOX1, ATP7A, PRNP, SLC31A1 (decreased brain copper level; a reduced amount of copper in the brain tissue compared to controls (Mammalian Phenotype Ontology, MP_0011215))
FGF10, FGFR2, SHH (absent pulmonary vein; absence of the veins that return oxygenated blood from the lungs to the left atrium of the heart (Mammalian Phenotype Ontology, MP_0010646))
LAMA5 (abnormal visceral pleura morphology; any structural anomaly of the pleura layer attached to and covering the lungs, and which intercalates into the fissures between the lobes (Mammalian Phenotype Ontology, MP_0010821))
APAF1, GLI3, TGIF1, ZIC5 (abnormal folding of telencephalic vesicles; malformation of the stereotypic invaginations forming the paired diverticula of the telencephalon (Mammalian Phenotype Ontology, MP_0000935))
ANXA1, DLX5, LTBP3, PDGFRA (ectopic cranial bone growth; growth of extra bony structures in or near the cranium (Mammalian Phenotype Ontology, MP_0000083))
BMP4, BMP8B, KITLG, MAD2L2, PRDM1, SMAD1 (absent primordial germ cells; absence of a mesodermally-derived, most primitive undifferentiated sex cell, that originates in the allantois and migrates through the hindgut and into the gonadal ridge (Mammalian Phenotype Ontology, MP_0008393))
CLRN1, OTOS, PDZD7, SLC26A5, TECTA, THRB (decreased cochlear microphonics; reduction of the bioelectric potentials produced by the hair cells of the organ of Corti in response to sound (Mammalian Phenotype Ontology, MP_0004414))
DNAH11, FOXJ1, KIF3A, MKS1, NOTO (absent nodal flow; absence of the leftward movement of extra-embryonic fluid at the ventral node; nodal flow is autonomously generated by the rotation of cilia that are tilted toward the posterior on cells of the ventral node and is the central process in symmetry breaking on the left-right axis; when nodal cilia are immotile or absent, nodal flow does not occur (Mammalian Phenotype Ontology, MP_0012093))
GPR183, NEDD9, PTPRC, ZNF318 (abnormal follicular b cell physiology; abnormal function of a resting mature B cell with distinct phenotypic characteristics (CD23-positive, CD21-positive) found typically in the B cell follicle region of the spleen (Mammalian Phenotype Ontology, MP_0008191))
SPINK1 (decreased pancreas regeneration; less than the normal ability of the pancreas to regenerate healthy tissue following injury (Mammalian Phenotype Ontology, MP_0005520))
CNBP, NODAL, SSBP3, CRIPTO (absent prechordal plate; absence of the horseshoe-shaped thickening of the endoderm at the cranial (rostral) end of the primitive streak formed by the involution of Spemann's organizer cells which, together with the notochord, induces the formation of the neural plate from the overlying ectodermal cells and contributes mesodermal type cells to the surrounding tissue (Mammalian Phenotype Ontology, MP_0004388))
PTS, SPR (abnormal biopterin level; anomaly in the concentration of this pterin found in yeast, the fruit fly and in normal human urine, the reduced form of which acts as a coenzyme for many enzymatic reactions (Mammalian Phenotype Ontology, MP_0005320))
FAH (abnormal alpha-fetoprotein level)
NOS1, SCNN1G, SLC4A5 (abnormal urine bicarbonate level; any change in the amount of bicarbonate in the urine (Mammalian Phenotype Ontology, MP_0011461))
BCL2, GDNF (increased compensatory renal growth; increased additional growth of a kidney upon removal of the other kidney through surgery or disease (Mammalian Phenotype Ontology, MP_0002955))
GCM1, LLGL2, TGIF1 (increased placenta intervillous maternal lacunae size; increased size of the spaces of the placenta occupied by maternal blood, into which the fetal labyrinth villi project (Mammalian Phenotype Ontology, MP_0011529))
APAF1, CCN2 (absent ethmoidal bone; missing midline facial bone that encloses the nasal cavity (Mammalian Phenotype Ontology, MP_0000101))
NOS1 (stomach smooth muscle circular layer hypertrophy; increase in the bulk size of the middle layer of the muscularis due to cell enlargement or accumulation of fluids (Mammalian Phenotype Ontology, MP_0010782))
CDC42, CUX1, SHH (absent hair follicle inner root sheath; absence of the multilayered tube composed of terminally differentiated hair follicle keratinocytes that is surrounded by the outer root sheath; the layers of the inner root sheath include the companion layer, Henle's layer, Huxley's layer and the inner root sheath cuticle (Mammalian Phenotype Ontology, MP_0000388))
FGF10, FGFR2, SHH (absent forelimb; absence of the projecting rostral-most paired appendages of an animal trunk, used in particular for movement and grasping; usually denotes the arm or front limb in mammalian species (Mammalian Phenotype Ontology, MP_0000551))
FOXN1 (abnormal nail plate morphology; any structural anomally of the hard and translucent portion of the nail, composed of keratin, which serves to protect the tips of digits (Mammalian Phenotype Ontology, MP_0012403))
EDN1 (absent hyoid bone; absence of the U-shaped bone lying between the mandible and the larynx that supports the tongue muscles (Mammalian Phenotype Ontology, MP_0004205))
GBX1 (increased nerve conduction velocity; increase in the rate at which an electrical impulse travels through a nerve (Mammalian Phenotype Ontology, MP_0011994))
CSF1 (abnormal thyroid parafollicular c-cell morphology; any structural anomaly of the neuroepithelial secretory cells that occur singly or in small groups, close to the outer follicular borders but within the follicular basement membrane of the thyroid; these cells secrete calcitonin, 5-hydroxytryptamine and dopamine (Mammalian Phenotype Ontology, MP_0004698))
CPLANE1, CC2D2A, FUZ, TFAP2A, WDPCP (pulmonary valve atresia; A congenital disorder of the pulmonary valve in which the orifice of the valve fails to develop. (Human Phenotype Ontology, HP_0010882))
BLNK, CD36, IGHM, NFKB2, PRKCD, SIGLEC10 (abnormal plasma cell differentiation; atypical production of or inability to produce terminally differentiated, post-mitotic, short-lived cells of the B cell lineage devoted to producing large amounts of immunoglobulin (Mammalian Phenotype Ontology, MP_0008099))
